Organism: Homo sapiens
Source: Enrichr library Jensen COMPARTMENTS
Set type: proteins located in a subcellular compartment
Resource: http://compartments.jensenlab.org/

Genes (17):
- ADAM22 (ADAM metallopeptidase domain 22)
- ADAM23 (ADAM metallopeptidase domain 23)
- ADAM28 (ADAM metallopeptidase domain 28)
- CBLN1 (cerebellin 1 precursor)
- FMR1 (fragile X messenger ribonucleoprotein 1)
- GRIA1 (glutamate ionotropic receptor AMPA type subunit 1)
- LGI1 (leucine rich glioma inactivated 1)
- LGI3 (leucine rich repeat LGI family member 3)
- NLGN1 (neuroligin 1)
- NLGN2 (neuroligin 2)
- NLGN3 (neuroligin 3)
- NLGN4X (neuroligin 4 X-linked)
- NONO (non-POU domain containing octamer binding)
- NRXN1 (neurexin 1)
- NRXN2 (neurexin 2)
- PRSS12 (serine protease 12)
- TEK (TEK receptor tyrosine kinase)

Gene list: trans-synaptic protein complex
